GO term: glutamate-gated calcium ion channel activity
Species: Homo sapiens
Database: Gene Ontology annotations
Description: Enables the transmembrane transfer of a calcium ion by a channel that opens when glutamate has been bound by the channel complex or one of its constituent parts.
Identifier: GO:0022849
Parent terms: is a glutamate-gated receptor activity; is a ligand-gated calcium channel activity
Aspect: molecular function
Evidence codes: IDA direct assay; IEA electronic annotation; IMP mutant phenotype; ISS sequence or structural similarity

Genes annotated directly (9):
- GRIN2B (glutamate ionotropic receptor NMDA type subunit 2B): enables, IDA PMID:26875626; IMP PMID:27839871
- GRIK2 (glutamate ionotropic receptor kainate type subunit 2): enables, IEA
- GRIA1 (glutamate ionotropic receptor AMPA type subunit 1): enables, ISS; IEA
- GRIN2D (glutamate ionotropic receptor NMDA type subunit 2D): enables, IDA PMID:26875626
- GRIA3 (glutamate ionotropic receptor AMPA type subunit 3): enables, ISS
- GRIN1 (glutamate ionotropic receptor NMDA type subunit 1): enables, IDA PMID:28126851; IDA PMID:7679115
- GRIK1 (glutamate ionotropic receptor kainate type subunit 1): enables, ISS
- GRIN2A (glutamate ionotropic receptor NMDA type subunit 2A): enables, IDA PMID:26875626; IMP PMID:27839871
- GRIK3 (glutamate ionotropic receptor kainate type subunit 3): enables, IEA
